# TCTA

Organism: Homo sapiens
Source: miEAA, NPInter mature

microRNAs (9):
- hsa-miR-149-3p
- hsa-miR-1915-3p
- hsa-miR-214-3p
- hsa-miR-24-2-5p
- hsa-miR-27b-3p
- hsa-miR-3144-3p
- hsa-miR-423-3p
- hsa-miR-545-3p
- hsa-miR-940
